# NEMO deleted exon 5 autoinflammatory syndrome

Organism: Homo sapiens
Source: Orphanet rare diseases and associated genes

Associated genes (1):
- IKBKG (inhibitor of nuclear factor kappa B kinase regulatory subunit gamma): disease-causing germline mutation(s), PMID:31874111 PMID:35289316

Identifier: ORPHA:699605
Parent terms: is a Rare systemic or rheumatologic disease with inflammatory bowel disease; is a Type 1 interferonopathy; is a Type 1 interferonopathy of childhood
